Organism: Homo sapiens
Source: miEAA, GO Annotations mature

microRNAs (1):
- hsa-miR-335-5p

microRNA set: regulation of actin cytoskeleton organization (GO:0032956)
